Organism: Rattus norvegicus
Source: Gene Ontology annotations
Aspect: biological process
Evidence codes: ISO sequence orthology; ISS sequence or structural similarity

Genes annotated directly (2):
- Lrrc7 (leucine rich repeat containing 7): involved in, ISS; ISO
- Akap5 (A-kinase anchoring protein 5): involved in, ISO

GO term: clustering of voltage-gated calcium channels
The process in which voltage-gated calcium channels become localized together in high densities.
Identifier: GO:0070073
Synonyms: clustering of voltage gated calcium channels; clustering of voltage-dependent calcium channels; voltage-gated calcium channel clustering
Parent terms: is a neuronal ion channel clustering
